# positive regulation of cellular response to heat

Organism: Sus scrofa
Source: Gene Ontology annotations
Aspect: biological process
Evidence codes: IEA electronic annotation

Any process that activates or increases the frequency, rate or extent of cellular response to heat.

Genes annotated directly (1):
- IER5 (immediate early response 5): involved in, IEA

Identifier: GO:1900036
Synonyms: activation of cellular response to heat stress; positive regulation of cellular response to heat stress; up regulation of cellular response to heat stress; up-regulation of cellular response to heat stress; upregulation of cellular response to heat stress
Parent terms: is a positive regulation of cellular process; is a positive regulation of response to stimulus; is a regulation of cellular response to heat
Regulates: positively regulates cellular response to heat
